Organism: Xenopus tropicalis
Source: Gene Ontology annotations
Aspect: biological process
Evidence codes: IEA electronic annotation; ISS sequence or structural similarity

Genes annotated directly (2):
- atp7a: acts upstream of or within, IEA
- loxl2 (lysyl oxidase like 2): acts upstream of or within, ISS

Further genes annotated to more specific terms (1):
prnp

GO term: response to copper ion
Any process that results in a change in state or activity of a cell or an organism (in terms of movement, secretion, enzyme production, gene expression, etc.) as a result of a copper ion stimulus.
Identifier: GO:0046688
Synonyms: response to copper
Parent terms: is a response to metal ion
Child terms with annotated genes: cellular response to copper ion (1)
